# cartilage homeostasis

Organism: Sus scrofa
Source: Gene Ontology annotations
Aspect: biological process
Evidence codes: IEA electronic annotation; IMP mutant phenotype

A tissue homeostatic process involved in the maintenance of an internal equilibrium within cartilage, including control of cellular proliferation and death and control of metabolic function.

Genes annotated directly (2):
- COMP (cartilage oligomeric matrix protein): involved in, IEA
- TRPV4 (transient receptor potential cation channel subfamily V member 4): involved in, IMP (happens during response to mechanical stimulus; happens during cellular response to osmotic stress) PMID:24474754

Identifier: GO:1990079
Parent terms: is a tissue homeostasis
